# SETDB1 (SET domain bifurcated histone lysine methyltransferase 1)

Organism: Homo sapiens
Source: ChEA3 tissue library, pancreas
Content: genes co-expressed with the factor in samples of this tissue

Co-expressed genes (300):
NBPF11, AGAP5, SPDYE10, CLK2, WASH2P, PLA2G6, WASH6P, WASH7P, ANKMY1, ZNF692, TMEM63A, CDK10, ARHGAP8, SPDYE3, ZNF276, ACIN1, TRAF5, THBS3, NPIPB5, SH3GL1P3, IDUA, EHMT1, SZT2, CCDC57, ARHGEF1,
RP11-616K22.1, AGER, KMT2B, SPPL2B, GTF2IP20, RP11-231C14.4, AGAP6, ANKS3, RABEP2, SLC27A1, TRIM11, CLASRP, ANKRD36B, GLI4, KAT2A, CPSF1, MROH1, CENPT, TEPSIN, MYL5, NEIL1, NBPF15, FAM156B, AGAP4, ENGASE,
CICP14, SIN3B, ZNF335, TMEM198B, INTS3, TRPV1, MRI1, SYNE2, PRKRIP1, PHYKPL, FAM193B, VPS9D1, DOCK6, NPIPB3, RGL2, DHX34, NOXA1, ZNF707, DENND6B, GGA1, BOD1L1, PLD2, FHIP2B, DCST2, DENND4B,
RP11-274B21.3, PILRB, DIS3L2, NUTM2G, SFSWAP, ZNF609, FHOD1, TCF25, PMS2P3, TAF1C, LPAR2, HDAC10, SDHAP1, TRPM4, ATG4B, PROSER3, SLC26A6, INO80B, RRN3P3, OR7E128P, DNASE1, ANKRD11, DNAH1, MAPK8IP3, STK36,
LCAT, PRR5, NPIPA7, SPDYE16, SPATA20, AC093838.4, LY6G5B, KIFC2, TRMT1, PABPC1L, PPIL2, EGFL8, INTS11, RABL2A, CABIN1, NKTR, SPDYE5, FAM193A, LLGL2, KLF17P1, ZNF587, ZNF517, RP11-252A24.2, DGKA, ZMIZ2,
ARRDC1, INSL3, FAM157A, ABCC10, ARFGAP1, ZBTB48, SCART1, POLR2J3, EXD3, TMC5, STAT6, AP000347.2, CHKB, MAU2, SEC16B, ZBTB12BP, PCSK7, WASH3P, MIGA2, LMBR1L, GOLGB1, AP1G2, TMEM44, D2HGDH, RDH13,
NPIPB11, MC1R, PICK1, SPDYE1, UBALD1, MLLT6, TEAD3, GAK, MZF1, SPACA4, KHDC4, AC007000.10, HGS, DGKQ, CDK18, SLC8B1, HSF4, ANAPC2, DDX51, EPS8L3, CDK5RAP3, CPT1B, TSC2, MST1P2, RECQL5,
TBC1D17, CIAO3, ZMYND15, SH2B1, DTX2P1, AFG3L1P, COL27A1, RING1, IFT172, AP000347.4, ZNF785, NFATC2IP, IRF3, TMC4, GGA3, RASAL1, LIME1, SULT1A3, DCAF5, CCDC146, LZTS2, CC2D1A, SPDYE2B, MAN2C1, SLC12A9,
RP3-449O17.1, ENOSF1, RP11-155N3.4, FAAP100, FCSK, FO538757.1, ANO8, CCDC191, MTA1, PLA2G4B, RP13-104F24.3, PLXNB1, FCHSD1, RP11-206L10.2, USP36, TCIRG1, TOP3B, CDK3, CARD14, TUBGCP6, RP11-484D2.3, RBM41, CUL9, BICRA, CYP3A5,
ARHGEF2, ENTPD6, KMT5C, CROCC, SLC17A9, GCC2, POLM, ZFC3H1, CCDC142, MSH5, STAG3L3, CACNB3, YJU2B, ING5, DGAT1, ERN2, TUBA3D, SAPCD1, PLEKHM1P1, PRKD2, HSH2D, CTD-2583A14.11, NBEAL2, JRK, RTEL1-TNFRSF6B,
MSTO1, TTLL3, SPRN, TMEM259, PNPLA7, TYK2, AC145212.2, EML3, SYMPK, TSNARE1, AC005086.2, RAB40C, OSBPL7, RPL7L1P12, RP11-384K6.6, PLEKHN1, CRACR2B, MTATP6P1, DCAF15, NBPF14, CAPN10, FOSL1P1, CEP131, ZNF513, PIDD1,
NSUN5P1, ZNF526, PACS2, FP325331.1, BAZ2B, LRSAM1, RHPN1, FNBP4, TMC6, TNFRSF25, AC141586.5, RP11-793H13.10, ADCY4, ST6GALNAC4P1, ANKRD13D, USP21, ANKRD36, HMGXB3, PI4KAP2, ANGPTL8, DRC4, WASHC1, NPEPL1, PLEKHA5, GRAMD1A
